Organism: Caenorhabditis elegans
Source: WormEnrichr library GO Biological Process AutoRIF Predicted zscore
Set type: genes predicted for the term from their co-expression with genes already linked to it

Genes (200):
ccb-1, gpa-7, unc-58, lgc-58, unc-7, cpna-5, pitp-1, trk-1, lge-1, qui-1, unc-13, prhg-1, glr-5, amt-3, DH11.5, ida-1, drn-1, rga-6, dgk-1, ubc-17, nep-26, trp-2, T12A7.2, ncx-4, glc-3,
nrx-1, dop-1, rbf-1, cha-1, twk-43, kin-1, K02F2.5, jip-1, rimb-1, flp-18, gbb-2, F19C6.3, snn-1, sbt-1, sue-1, eat-4, nhr-1, glr-3, unc-2, Y54G2A.26, unc-25, unc-79, npr-3, klu-2, gar-1,
tag-180, dop-5, ZC581.9, gbb-1, acy-2, C34B4.3, syd-1, C06E7.2, pdfr-1, clh-2, R13H7.2, lron-5, unc-36, tmem-132, rgs-6, T13A10.2, pde-3, slo-2, arrd-6, cab-1, mec-18, unc-41, dmsr-8, pghm-1, ptl-1,
ckr-1, clip-1, VM106R.1, nep-11, nssp-70, cah-2, kvs-2, unc-17, npr-2, F10E7.9, R02D5.6, cpna-4, jnk-1, twk-2, gpcp-1, seb-3, nca-2, tbc-8, F20A1.4, snt-3, mgl-3, str-38, scd-2, shl-1, F21D12.3,
exp-2, nlp-8, dop-2, twk-17, mpz-1, H10E21.5, cho-1, unc-10, W05H12.1, aat-5, tom-1, unc-18, irld-2, rab-3, pdf-1, F54C9.7, ckr-2, daf-5, mec-4, F20D6.8, lgc-39, nhr-157, glb-25, unc-77, F32B5.7,
H01G02.3, flp-1, sol-1, K09E4.4, marc-5, K05F1.6, gpa-3, F54G2.1, cdka-1, unc-9, abts-3, gar-2, F28E10.1, srsy-2, daf-37, sul-2, egl-2, ssr-2, dgk-5, ckk-1, avr-14, T06G6.3, aex-3, unc-80, pde-1,
nanp-1, plc-1, npr-16, tbc-16, cmk-1, frm-8, dyn-1, kvs-3, dgk-3, sipa-1, lgc-56, ubc-21, nlp-18, nlp-14, madd-4, npr-7, C03H5.6, unc-1, unc-103, kcnl-1, T28D6.5, cest-19, cal-4, unc-104, dop-3,
snt-1, apt-9, cah-6, egl-21, H35B03.1, npr-18, F14B6.2, nlp-13, aexr-3, glb-24, snt-4, mec-1, pll-1, F25E5.16, nrsn-1, pde-4, tyra-3, flp-9, mfsd-6, lgc-46, frpr-18, ilcr-1, dmsr-1, kcnl-3, arcp-1

Set: cellular response to amino acid starvation (GO:0034198)
